small
Caenorhabditis elegans, WormBase phenotype annotations

Animals are shorter and thinner than control animals at the same developmental stage.

Identifier: WBPhenotype:0000229
Synonyms: body size reduced
Parent terms: is a body length variant; is a body width variant; is a organismal phenotype
Child terms with annotated genes: short (210); embryos small early emb (1)

Genes whose perturbation gives this phenotype (484):
- orc-2: (RNAi) WBPaper00004651
- unc-44: (allele) WBPaper00000031; (RNAi) WBPaper00006395
- ptr-6: (RNAi) WBPaper00026841
- K11H12.12: (RNAi) WBPaper00024497
- T20B12.3: (RNAi) WBPaper00026635
- sma-13: (allele) WBPaper00005858
- osm-11: (allele) WBPaper00032102
- myrf-1: (RNAi) WBPaper00004651
- ccr-4 (poly(A)-specific ribonuclease): (RNAi) WBPaper00026635
- vit-3: (RNAi) WBPaper00053407
- che-2: (allele) WBPaper00000214
- lsm-3: (allele) WBPaper00047010
- unc-32 (V-type proton ATPase 116 kDa subunit a 1): (allele) WB:WBVar00143023
- wbp-4: (RNAi) WBPaper00004651
- rpb-2: (RNAi) WBPaper00049830
- rab-10: (RNAi) WBPaper00004402
- unc-69: (allele) WB:WBVar00143321
- unc-22: (RNAi) WBPaper00028381
- fat-6: (RNAi) WBPaper00027707; (RNAi) WBPaper00031804
- wrt-2: (RNAi) WBPaper00026841
- let-607: (RNAi) WBPaper00004402; (RNAi) WBPaper00032029
- dpy-22: (RNAi) WBPaper00006395
- hse-5: (allele) WBPaper00029002
- nst-1: (RNAi) WBPaper00032029
- ifc-2: (RNAi) WBPaper00006395
- zyg-12: (RNAi) WBPaper00005654
- srpa-68: (RNAi) WBPaper00024497
- col-183: (RNAi) WBPaper00006395
- ptr-22: (RNAi) WBPaper00026841
- rpl-37.2: (RNAi) WBPaper00029258
- hst-6: (allele) WBPaper00029002
- nkb-1 (Sodium/potassium-transporting ATPase subunit beta-1): (RNAi) WBPaper00006395
- elt-2: (RNAi) WBPaper00028945
- C32E12.4: (RNAi) WBPaper00004651
- Y71F9AM.11: (RNAi) WBPaper00004651
- rol-6: (allele) WBPaper00055425; (RNAi) WBPaper00055425
- pry-1: (RNAi) WBPaper00029258
- unc-46: (allele) WB:WBVar00143011
- elo-2: (RNAi) WBPaper00031804
- rpl-30: (RNAi) WBPaper00029258
- drp-1: (allele) WB:WBVar00250125
- mrpl-42: (RNAi) WBPaper00004651
- eif-2gamma: (RNAi) WBPaper00004402
- ncbp-1: (RNAi) WBPaper00006395
- egl-4: (allele) WBPaper00027171
- apl-1: (RNAi) WBPaper00031506
- fzo-1: (RNAi) WBPaper00031851
- ptr-1: (RNAi) WBPaper00026841
- grd-13: (RNAi) WBPaper00026841
- R144.11: (RNAi) WBPaper00029258
- fld-1: (RNAi) WBPaper00004651
- nhr-61: (RNAi) WBPaper00005654
- lin-31 (Protein lin-31): (RNAi) WBPaper00024497; (RNAi) WBPaper00028381
- R144.18: (RNAi) WBPaper00029258
- best-24: (RNAi) WBPaper00026635
- kin-29: (allele) WBPaper00025090
- capg-1: (RNAi) WBPaper00004402
- daf-4: (allele) WBPaper00001923; (allele) WBPaper00002374; (allele) WBPaper00003454; 1 more
- din-1: (allele) WBPaper00024451
- sams-1 (putative S-adenosylmethionine synthase 1): (allele) WBPaper00044822; (RNAi) WBPaper00004651
- F11A10.5: (RNAi) WBPaper00029258
- let-4 (Leucine-rich repeat-containing protein let-4): (RNAi) WBPaper00006395
- cct-2: (RNAi) WBPaper00005654
- tlk-1: (RNAi) WBPaper00026635
- bus-4: (allele) WBPaper00026735
- K09E4.1: (RNAi) WBPaper00029258
- B0432.9 (Metallo-beta-lactamase domain-containing protein): (RNAi) WBPaper00026635
- unc-54: (allele) WB:WBVar00143781
- sma-4: (allele) WBPaper00000031; (allele) WBPaper00002374; (allele) WBPaper00005858; 3 more
- ric-4: (allele) WB:WBVar00088826
- cyp-13A4: (RNAi) WBPaper00006395
- usp-50: (RNAi) WBPaper00004651
- nduf-7: (RNAi) WBPaper00029258
- nhr-25 (Nuclear hormone receptor family member nhr-25): (RNAi) WBPaper00006395
- Y111B2A.12: (RNAi) WBPaper00004651
- ZK262.8: (RNAi) WBPaper00006395
- lin-26: (allele) WB:WBVar00089290
- kars-1: (RNAi) WBPaper00005654
- ekl-7: (RNAi) WBPaper00004402; (RNAi) WBPaper00036429
- rps-20: (RNAi) WBPaper00006395
- cogc-3: (RNAi) WBPaper00004651
- Y52B11A.10: (RNAi) WBPaper00004651
- tomm-40: (RNAi) WBPaper00006395
- nduf-11 (Complex I-B14.7): (RNAi) WBPaper00029258
- kin-20 (Casein kinase I isoform delta): (RNAi) WBPaper00026635
- cacn-1 (Splicing factor Cactin): (RNAi) WBPaper00029258
- bus-17: (allele) WBPaper00037686
- ben-1: (RNAi) WBPaper00029258
- clsp-1: (RNAi) WBPaper00029258
- flr-4: (allele) WB:WBVar00274925; (RNAi) WBPaper00055060
- egl-36: (allele) WB:WBVar00089711
- ptr-14: (RNAi) WBPaper00026841
- vit-5 (Vitellogenin-5): (RNAi) WBPaper00053407
- dis-3: (RNAi) WBPaper00004651
- unc-16: (allele) WB:WBVar00142966
- rig-6: (RNAi) WBPaper00004651
- wrt-7: (RNAi) WBPaper00026841
- F26E4.14: (RNAi) WBPaper00045732
- clpp-1: (RNAi) WBPaper00006395
- spg-7: (RNAi) WBPaper00045732; (RNAi) WBPaper00057247
- mlst-8: (RNAi) WBPaper00032966
- unc-11: (allele) WB:WBVar00142932
- flr-3: (allele) WBPaper00066134
- rfip-2: (RNAi) WBPaper00004651
- sma-16: (allele) WBPaper00005858
- ifp-1: (RNAi) WBPaper00024590
- K11H12.13: (RNAi) WBPaper00024497
- pqn-20 (Prion-like-(Q/N-rich)-domain-bearing protein): (RNAi) WBPaper00006395
- mop-25.2: (RNAi) WBPaper00006395
- T25C12.12: (RNAi) WBPaper00004651
- hars-1: (RNAi) WBPaper00005654
- unc-105: (allele) WBPaper00000914
- hsf-1: (RNAi) WBPaper00006111
- abts-1: (RNAi) WBPaper00036228
- ogdh-1: (RNAi) WBPaper00041750
- cdt-2: (RNAi) WBPaper00004651
- T24H7.8: (RNAi) WBPaper00029258
- grd-10: (RNAi) WBPaper00026841
- Y71H2B.12 (ncRNA): (RNAi) WBPaper00029258
- C33D12.17: (allele) WBPaper00032309
- dpy-13: (RNAi) WBPaper00053771
- grd-5: (RNAi) WBPaper00026841
- Y62F5A.11 (ncRNA): (RNAi) WBPaper00029258
- bus-8B (Alpha-1,3/1,6-mannosyltransferase ALG2): (RNAi) WBPaper00045573
- syd-9: (allele) WBPaper00027711
- imp-2: (RNAi) WBPaper00024460
- cdk-2: (RNAi) WBPaper00006395
- clec-178 (C-type lectin domain-containing protein): (RNAi) WBPaper00029258
- hlh-6: (allele) WBPaper00032277
- pfd-1: (RNAi) WBPaper00006395
- daf-2: (allele) WBPaper00046057
- eff-1: (allele) WBPaper00005122
- unc-10: (allele) WB:WBVar00142961
- sma-8: (allele) WBPaper00000914
- patr-1 (Protein PAT1 homolog 1): (RNAi) WBPaper00026635
- drl-1: (allele) WBPaper00066134
- gmap-1: (RNAi) WBPaper00006395
- Y23H5A.8: (RNAi) WBPaper00024497
- let-754 (Adenylate kinase): (RNAi) WBPaper00029258
- nap-1: (allele) WB:WBVar00250284
- fat-5 (Delta(9)-fatty-acid desaturase fat-5): (RNAi) WBPaper00031804
- mxl-1: (allele) WB:WBVar00250520
- F08B1.8: (RNAi) WBPaper00041045
- nuo-1: (RNAi) WBPaper00024944; (RNAi) WBPaper00057247
- rps-17: (RNAi) WBPaper00004402
- K04E7.1: (RNAi) WBPaper00005152
- bus-16: (allele) WBPaper00026735
- swsn-1: (RNAi) WBPaper00029258
- rpl-15: (RNAi) WBPaper00024497
- hmg-1.2: (RNAi) WBPaper00006395
- clec-1: (RNAi) WBPaper00006395
- grd-12: (RNAi) WBPaper00026841
- gpd-4: (RNAi) WBPaper00005599
- T02H6.11: (RNAi) WBPaper00005654
- epc-1: (RNAi) WBPaper00004651
- stn-1: (RNAi) WBPaper00006395
- vhp-1: (allele) WBPaper00024218; (RNAi) WBPaper00041045; (RNAi) WBPaper00049830
- mdt-15: (RNAi) WBPaper00027707
- ptr-3: (RNAi) WBPaper00026841
- bckd-1A: (RNAi) WBPaper00041750
- fmi-1: (allele) WBPaper00066618
- nosr-1: (RNAi) WBPaper00004651
- sma-6: (allele) WBPaper00005858; (allele) WBPaper00029002; (RNAi) WBPaper00006395
- alg-1: (RNAi) WBPaper00006395
- rab-3: (allele) WBPaper00027711
- pfk-1.2: (RNAi) WBPaper00004651
- bli-2: (allele) WB:WBVar00143470
- ZC247.1: (RNAi) WBPaper00004651
- sma-10: (allele) WBPaper00005858; (RNAi) WBPaper00006395
- linc-109: (RNAi) WBPaper00006395
- pdi-6: (allele) WBPaper00044826
- unc-57: (allele) WB:WBVar00143185
- fat-7: (RNAi) WBPaper00027707; (RNAi) WBPaper00031804
- sgk-1: (allele) WBPaper00032936; (allele) WBPaper00032966; (RNAi) WBPaper00032966
- mdt-8: (RNAi) WBPaper00029258
- ptr-21: (RNAi) WBPaper00026841
- dpy-18: (RNAi) WBPaper00005654
- cha-1: (allele) WB:WBVar00143061
- Y69A2AR.32: (RNAi) WBPaper00004651
- rpc-1: (RNAi) WBPaper00049830
- C50F4.12: (RNAi) WBPaper00006395
- pmt-1: (RNAi) WBPaper00048598
- ptr-11: (RNAi) WBPaper00026841
- gfi-2: (RNAi) WBPaper00006395
- rpl-36A: (RNAi) WBPaper00029258
- act-1: (allele) WBPaper00000741
- mdt-22: (RNAi) WBPaper00006395
- W05F2.4: (RNAi) WBPaper00029258
- ribo-1: (RNAi) WBPaper00026635
- bus-5: (allele) WBPaper00026735
- raga-1: (allele) WBPaper00036348
- hpo-12: (RNAi) WBPaper00006395
- stt-3: (RNAi) WBPaper00045573
- T14B4.19: (RNAi) WBPaper00053771
- T01H3.2: (RNAi) WBPaper00029258
- vps-35: (RNAi) WBPaper00027192
- rict-1: (allele) WBPaper00032936; (allele) WBPaper00032966
- lpl-1: (RNAi) WBPaper00004651
- tlf-1: (RNAi) WBPaper00006395
- inx-19: (RNAi) WBPaper00004651
- dld-1: (RNAi) WBPaper00041750
- unc-40: (allele) WBPaper00044134
- hst-2: (allele) WBPaper00029002
- ZK262.9: (RNAi) WBPaper00006395
- mrpl-10 (Large ribosomal subunit protein uL10m): (RNAi) WBPaper00005654
- F44E5.1: (RNAi) WBPaper00026635
- sma-14: (allele) WBPaper00005858
- wrt-3: (RNAi) WBPaper00026841
- sin-3: (allele) WB:WBVar00250282
- cls-1: (RNAi) WBPaper00004651
- sma-5 (Mitogen-activated protein kinase sma-5;Protein kinase domain-containing protein): (allele) WB:WBVar00089667; (RNAi) WBPaper00025246
- algn-2: (RNAi) WBPaper00045573
- pdi-3: (RNAi) WBPaper00006395
- unc-41: (allele) WB:WBVar00143075
- tax-6: (RNAi) WBPaper00026635
- che-3: (allele) WBPaper00000214
- sma-12: (allele) WBPaper00005858
- unc-43: (allele) WBPaper00000914
- vps-11: (RNAi) WBPaper00006395; (RNAi) WBPaper00029258
- Y43F4A.4: (RNAi) WBPaper00041750
- ddx-46: (RNAi) WBPaper00029258
- vha-11: (RNAi) WBPaper00005654
- let-522: (RNAi) WBPaper00029258
- hmg-3: (RNAi) WBPaper00006395
- prdx-2: (RNAi) WBPaper00004651
- Y53C10A.15: (RNAi) WBPaper00006395
- hrpf-2: (RNAi) WBPaper00004651
- glp-4: (RNAi) WBPaper00006395
- letm-1: (RNAi) WBPaper00030827
- sptl-1: (RNAi) WBPaper00046057
- Y87G2A.1: (RNAi) WBPaper00029258
- ttc-4: (RNAi) WBPaper00006395
- clec-171: (RNAi) WBPaper00029258
- syx-5: (RNAi) WBPaper00029258
- wrt-1: (RNAi) WBPaper00026841
- dpy-14: (RNAi) WBPaper00004651
- nuo-5: (RNAi) WBPaper00057247
- par-6: (RNAi) WBPaper00029258
- immt-2: (allele) WB:WBVar00251261
- bicd-1: (RNAi) WBPaper00006395
- grd-14: (RNAi) WBPaper00026841
- sbp-1: (RNAi) WBPaper00027707; (RNAi) WBPaper00035503
- T26A8.4: (RNAi) WBPaper00005599
- nipi-3 (Protein nipi-3): (RNAi) WBPaper00006395
- abtm-1: (RNAi) WBPaper00038292
- unc-47: (allele) WB:WBVar00143102
- ost-1: (RNAi) WBPaper00004651; (RNAi) WBPaper00003285
- utx-1: (RNAi) WBPaper00006395
- rpb-8: (RNAi) WBPaper00029258
- tmem-131: (RNAi) WBPaper00004651
- ptr-5: (RNAi) WBPaper00026841
- fbxb-41: (RNAi) WBPaper00029258
- smd-1: (allele) WBPaper00035239
- unc-100: (allele) WB:WBVar00248851
- col-41: (RNAi) WBPaper00055425
- bli-5: (allele) WB:WBVar00143269
- C10A4.7: (RNAi) WBPaper00005654
- sqv-2 (Beta-1,3-galactosyltransferase sqv-2): (RNAi) WBPaper00026630
- gtnt-39: (RNAi) WBPaper00029258
- larp-1: (RNAi) WBPaper00029258
- wrt-4: (RNAi) WBPaper00026841
- oig-3: (RNAi) WBPaper00029258
- crim-1: (RNAi) WBPaper00031016
- lsm-1: (allele) WBPaper00047010
- sma-18: (allele) WBPaper00005858
- algn-11: (RNAi) WBPaper00045573
- snt-1: (allele) WB:WBVar00088803
- unc-89: (allele) WB:WBVar00000029; (allele) WB:WBVar00144017
- act-3: (allele) WB:WBVar00248704
- nhr-40: (RNAi) WBPaper00028428
- nhr-67: (RNAi) WBPaper00006412
- wrt-5: (RNAi) WBPaper00026841
- ell-1: (RNAi) WBPaper00040146
- ins-11 (B-chain-like peptide): (RNAi) WBPaper00005654
- sec-8: (RNAi) WBPaper00006395; (RNAi) WBPaper00029258
- trpp-3: (RNAi) WBPaper00005747
- pals-26: (RNAi) WBPaper00029258
- eif-2beta: (RNAi) WBPaper00005654; (RNAi) WBPaper00032029
- fahd-1: (allele) WBPaper00048422
- acn-1: (RNAi) WBPaper00006295
- sma-2 (Dwarfin sma-2;MH2 domain-containing protein): (allele) WBPaper00000031; (allele) WBPaper00002374; (allele) WBPaper00005858
- fshr-1: (allele) WBPaper00065640
- eif-1.A: (RNAi) WBPaper00005654
- flr-1: (allele) WB:WBVar00274923
- sma-3: (allele) WBPaper00000031; (allele) WBPaper00004199; (allele) WBPaper00005858; 2 more
- tpst-1: (RNAi) WBPaper00004651; (RNAi) WBPaper00029258
- unc-68: (allele) WB:WBVar00143321
- ptr-2: (RNAi) WBPaper00026841
- C03A7.2 (Reverse transcriptase domain-containing protein): (RNAi) WBPaper00006395
- unc-49: (allele) WB:WBVar00143164
- nac-2: (RNAi) WBPaper00006504
- grd-2: (RNAi) WBPaper00026841
- wrt-6: (RNAi) WBPaper00026841
- Y71F9AM.7: (RNAi) WBPaper00004651
- rpm-1: (allele) WBPaper00004146
- riok-1 (Serine/threonine-protein kinase RIO1): (RNAi) WBPaper00006395
- algn-7: (RNAi) WBPaper00045573
- wrt-10: (RNAi) WBPaper00026841
- eif-2Bbeta (Translation initiation factor eIF2B subunit beta): (RNAi) WBPaper00029258
- leo-1: (RNAi) WBPaper00029258
- unc-17: (allele) WB:WBVar00143061
- exoc-8: (RNAi) WBPaper00006395; (RNAi) WBPaper00029258
- sec-10: (allele) WBPaper00045906; (RNAi) WBPaper00006395
- eif-2Bgamma: (RNAi) WBPaper00005654
- pbo-1: (allele) WBPaper00048801
- blmp-1: (allele) WB:WBVar00249587; (RNAi) WBPaper00006395
- sma-9: (allele) WBPaper00005858; (RNAi) WBPaper00006346; (RNAi) WBPaper00037682
- mab-7: (allele) WB:WBVar00144142
- ssp-10: (RNAi) WBPaper00004651
- K07C5.12 (ncRNA): (RNAi) WBPaper00005654
- trul-1: (RNAi) WBPaper00026635
- ptr-12: (RNAi) WBPaper00026841
- cgt-2: (RNAi) WBPaper00046057
- sma-1: (allele) WBPaper00000031; (allele) WBPaper00005858; (allele) WBPaper00040002; 1 more
- ztf-3: (RNAi) WBPaper00004651
- srd-16: (RNAi) WBPaper00026841
- sma-20: (allele) WBPaper00005858
- grd-4: (RNAi) WBPaper00026841
- lsy-12: (RNAi) WBPaper00004651
- prp-40: (RNAi) WBPaper00005747
- let-2: (RNAi) WBPaper00026635
- F23H11.2: (RNAi) WBPaper00004651
- nhr-23 (Nuclear hormone receptor family member nhr-23): (RNAi) WBPaper00024497; (RNAi) WBPaper00003081
- phb-2 (Mitochondrial prohibitin complex protein 2): (RNAi) WBPaper00006039
- lrp-1: (RNAi) WBPaper00024460
- cox-5B: (RNAi) WBPaper00045732
- gpd-1: (RNAi) WBPaper00005599
- zyg-1: (allele) WB:WBVar00143470
- cpsf-1: (RNAi) WBPaper00029258
- vps-24 (Charged multivesicular body protein 3): (RNAi) WBPaper00006395
- hpl-2: (RNAi) WBPaper00005176
- erfa-3: (RNAi) WBPaper00024497; (RNAi) WBPaper00029258
- F30A10.9: (RNAi) WBPaper00006395
- tmem-39: (RNAi) WBPaper00006395
- F10C1.8: (RNAi) WBPaper00024590
- exos-4.1 (Putative exosome complex component RRP41): (RNAi) WBPaper00024877
- mrps-30: (RNAi) WBPaper00004651
- Y59A8B.t3: (RNAi) WBPaper00004651
- ostb-1: (RNAi) WBPaper00045573
- T24F1.10: (allele) WBPaper00036348
- npr-22: (RNAi) WBPaper00029258
- mrpl-50: (RNAi) WBPaper00005654
- Y71F9AM.9: (RNAi) WBPaper00004651
- drag-1: (allele) WBPaper00036372
- che-7: (allele) WBPaper00000214
- ptr-20: (RNAi) WBPaper00026841
- grd-7: (RNAi) WBPaper00026841
- ptc-3: (RNAi) WBPaper00026841
- F27C1.2: (RNAi) WBPaper00006395
- srpr-1.1: (RNAi) WBPaper00029258
- ndab-2: (RNAi) WBPaper00004651
- lpin-1: (RNAi) WBPaper00033438
- ntl-2.1: (RNAi) WBPaper00029258
- C06E4.6: (RNAi) WBPaper00029258
- math-33: (RNAi) WBPaper00006395
- F46H5.11: (RNAi) WBPaper00026841
- hcp-3: (RNAi) WBPaper00029258
- T01H3.11: (RNAi) WBPaper00029258
- phb-1: (RNAi) WBPaper00006039
- C50F4.4: (RNAi) WBPaper00006395
- rga-8 (Rho-GAP domain-containing protein): (allele) WBPaper00029002
- eif-2Bepsilon: (RNAi) WBPaper00024497
- rnt-1: (allele) WBPaper00038069
- unc-90: (allele) WB:WBVar00144019
- nol-56: (RNAi) WBPaper00005654
- eat-3: (RNAi) WBPaper00031851
- Y71F9AM.8: (RNAi) WBPaper00004651
- adt-2: (allele) WBPaper00038069; (RNAi) WBPaper00038069
- T12C9.7: (RNAi) WBPaper00004651
- C05D2.11: (allele) WBPaper00002374
- unc-64: (allele) WB:WBVar00143056
- glit-1: (RNAi) WBPaper00024924
- ifg-1: (RNAi) WBPaper00031847
- tin-10: (RNAi) WBPaper00024877
- dpm-1 (Dolichol-phosphate mannosyltransferase subunit 1): (RNAi) WBPaper00045573
- cyc-2.2: (RNAi) WBPaper00024944
- ZK809.8: (RNAi) WBPaper00006517
- fah-1: (RNAi) WBPaper00036083
- tfg-1: (RNAi) WBPaper00032029
- dad-1: (RNAi) WBPaper00045573
- lon-2: (RNAi) WBPaper00028381
- bus-18: (allele) WBPaper00026735
- nas-7: (RNAi) WBPaper00029258
- unc-25: (allele) WB:WBVar00143000
- ifd-1: (RNAi) WBPaper00024590
- sams-5: (RNAi) WBPaper00029258
- egl-30: (allele) WB:WBVar00089674
- hog-1: (RNAi) WBPaper00026841
- gtnt-12: (RNAi) WBPaper00006395
- vit-4: (RNAi) WBPaper00053407
- rpl-39: (RNAi) WBPaper00029258
- ire-1: (allele) WBPaper00032255
- hsp-110: (RNAi) WBPaper00059669
- dop-4: (allele) WBPaper00049285
- pdha-1: (RNAi) WBPaper00041750
- pha-4: (RNAi) WBPaper00029258
- arx-3 (Actin-related protein 2/3 complex subunit): (RNAi) WBPaper00029258
- pis-1: (RNAi) WBPaper00006395
- unc-73: (allele) WB:WBVar00143616; (RNAi) WBPaper00006395
- emb-35: (allele) WB:WBVar00145390
- rnh-1.0: (RNAi) WBPaper00006395
- fbxc-50: (RNAi) WBPaper00004651
- ptr-13: (RNAi) WBPaper00026841
- dpm-3 (putative dolichol-phosphate mannosyltransferase subunit 3): (RNAi) WBPaper00004651
- grd-1: (RNAi) WBPaper00026841
- eelo-2: (RNAi) WBPaper00004651
- gei-17 (E3 SUMO-protein ligase gei-17): (RNAi) WBPaper00006395
- lin-14: (RNAi) WBPaper00004651; (RNAi) WBPaper00006395
- enol-1: (RNAi) WBPaper00005654
- unc-30 (Homeobox domain-containing protein;Homeobox protein unc-30): (allele) WB:WBVar00143025
- qua-1: (RNAi) WBPaper00026841
- frh-1: (RNAi) WBPaper00025031; (RNAi) WBPaper00028282; (RNAi) WBPaper00041842
- ifb-2: (RNAi) WBPaper00024590
- sma-17: (allele) WBPaper00005858
- vps-18: (allele) WB:WBVar00250142
- trpp-8: (RNAi) WBPaper00006395
- tin-9.2: (RNAi) WBPaper00024877
- grd-9: (RNAi) WBPaper00026841
- kin-14: (RNAi) WBPaper00006395
- rpl-22 (Large ribosomal subunit protein eL22): (RNAi) WBPaper00005654
- skr-17 (Skp1-related protein): (RNAi) WBPaper00029258
- ceh-13: (RNAi) WBPaper00006395
- ptr-8: (RNAi) WBPaper00026841
- C50H2.9: (allele) WBPaper00065640
- grd-3: (RNAi) WBPaper00026841
- exc-12: (RNAi) WBPaper00026635
- pssy-1 (Phosphatidylserine synthase): (RNAi) WBPaper00004651
- dbl-1: (allele) WBPaper00003401; (allele) WBPaper00003454
- dpy-8: (RNAi) WBPaper00004651
- unc-58: (allele) WBPaper00000914
- wrn-1: (RNAi) WBPaper00024206
- lin-41: (RNAi) WBPaper00006395
- dpy-7: (RNAi) WBPaper00053771
- lin-12: (allele) WB:WBVar00089843
- C06A1.9: (RNAi) WBPaper00026635
- fath-1: (RNAi) WBPaper00004651
- glf-1: (RNAi) WBPaper00006395; (RNAi) WBPaper00024497
- cyp-42A1 (Cytochrome P450 4V2): (RNAi) WBPaper00029258
- CD4.10: (RNAi) WBPaper00004651
- ptr-4: (RNAi) WBPaper00026841
- csnk-1: (RNAi) WBPaper00006395
- T25C12.11: (RNAi) WBPaper00004651
- grd-8: (RNAi) WBPaper00026841
- unc-13: (allele) WB:WBVar00142935; (allele) WB:WBVar00143104; (allele) WB:WBVar00143107; 3 more
- sma-15: (allele) WBPaper00005858
- C44C1.1: (RNAi) WBPaper00006395
- sqv-6: (RNAi) WBPaper00026630
- ceh-31: (allele) WBPaper00032309
- dbd-5: (RNAi) WBPaper00006039
- mca-2: (RNAi) WBPaper00026635
- sma-19: (allele) WBPaper00005858
- bec-1: (RNAi) WBPaper00028973
- tin-9.1 (Mitochondrial import inner membrane translocase subunit Tim9): (RNAi) WBPaper00024877
- pmt-2: (RNAi) WBPaper00048598
- cdc-48.1 (Transitional endoplasmic reticulum ATPase homolog 1): (RNAi) WBPaper00026635
- ykt-6: (RNAi) WBPaper00045573
- ant-1.4: (RNAi) WBPaper00057247
- F02D8.1 (uncharacterized protein): (RNAi) WBPaper00026841
- mec-7 (Tubulin beta-1 chain): (RNAi) WBPaper00029258
- fat-2 (Delta(12) fatty acid desaturase fat-2;Fatty acid desaturase): (RNAi) WBPaper00031804
- exos-1: (RNAi) WBPaper00004651
- ndub-3: (RNAi) WBPaper00029258
- dohh-1 (Deoxyhypusine hydroxylase): (RNAi) WBPaper00004651; (RNAi) WBPaper00036429
- dpy-10: (RNAi) WBPaper00053771
- lam-3: (RNAi) WBPaper00006014
- rotr-1: (RNAi) WBPaper00004651
- tat-4: (RNAi) WBPaper00029258
- evl-14: (RNAi) WBPaper00004651
- rpl-23A.1: (RNAi) WBPaper00024924
- unc-42: (allele) WB:WBVar00143077
- prx-2: (RNAi) WBPaper00006517
- ifd-2: (RNAi) WBPaper00024590
- sacm-1L (Phosphatidylinositol-3-phosphatase SAC1): (RNAi) WBPaper00006395
- skn-1: (RNAi) WBPaper00029258
- rsks-1: (allele) WB:WBVar00250685
- mdt-19: (RNAi) WBPaper00029258
- oaz-1 (Ornithine decarboxylase antizyme): (allele) WB:WBVar00251615
- bli-4: (RNAi) WBPaper00053771
- unc-74: (allele) WB:WBVar00143565
- C14B9.2: (RNAi) WBPaper00006395
- unc-26: (allele) WBPaper00004275
- ptr-16: (RNAi) WBPaper00026841
- unc-14: (allele) WBPaper00000031
- dpy-6: (allele) WBPaper00005927

Further genes annotated to more specific terms (171):
unc-115 unc-116 21ur-5158 dyf-11 unc-118 eat-16 mtm-3 acc-4 21ur-8078 unc-60 ins-15 nlp-8 scc-2 C27H5.9 unc-77 gon-16 unc-1 kcc-2 pek-1 trpa-2 unc-3 tom-1 unc-101 unc-108 T14B1.1
gon-15 egas-2 unc-37 unc-104 unc-9 egl-19 lev-1 rle-1 tatn-1 unc-2 snf-4 egl-27 21ur-4646 ins-25 acd-5 unc-38 unc-8 T10A3.2 ocr-4 ZK1010.t1 fsn-1 sqt-1 cdk-8 nlp-3 21ur-4260
nlp-1 calu-1 del-7 sem-4 mab-21 nhx-3 fat-3 ssl-1 hpd-1 lig-4 asp-9 ins-22 mec-10 dyf-7 egl-28 egl-20 mdf-2 ins-31 C01G10.20 ins-27 egl-31 nca-2 egl-8 trp-2 W07E6.5
unc-103 C27H5.10 F54E4.4 hcf-1 C25D7.19 ins-2 pho-1 npr-11 nlp-12 gpc-1 piga-1 dyf-5 unc-76 dat-1 ins-3 eat-20 acr-18 delm-1 unc-127 egg-5 ric-19 F53F10.9 grk-2 vab-7 unc-7
flp-19 M01A10.7 cnx-1 hgo-1 21ur-15445 nlp-20 dpy-20 gld-1 trh-1 T10A3.5 snf-5 egl-12 cat-2 ins-28 21ur-14100 goa-1 H30A04.2 unc-63 delm-2 pept-1 unc-4 asp-1 osm-9 21ur-7268 odr-3
gly-2 vps-45 npr-9 ocrl-1 jnk-1 fat-4 pdl-1 nhr-49 nsun-1 unc-18 asic-1 unc-34 acr-19 atp-3 snf-1 egl-23 npr-20 cat-4 stn-2 unc-75 21ur-2262 pix-1 snf-7 flp-1 C38D9.2
fat-1 cyc-1 flp-9 asic-2 unc-98 syg-1 srp-8 unc-55 gon-14 W02B3.8 gar-2 rab-5 rga-3 pezo-1 nhx-1 acr-15 ins-18 egl-17 lin-39 trpa-1 gpa-3
